Gene set: Chlamydia Infections
Species: Homo sapiens
Database: Enrichr library DisGeNET
Set type: genes associated with a disease
Resource: https://www.disgenet.org

Genes (57):
- APAF1 (apoptotic peptidase activating factor 1)
- APC (APC regulator of Wnt signaling pathway)
- ARHGEF28 (Rho guanine nucleotide exchange factor 28)
- BCL2 (BCL2 apoptosis regulator)
- CASP3 (caspase 3)
- CASP9 (caspase 9)
- CCR7 (C-C motif chemokine receptor 7)
- CD28 (CD28 molecule)
- CGAS (cyclic GMP-AMP synthase)
- CLEC4E (C-type lectin domain family 4 member E)
- CXCL8 (C-X-C motif chemokine ligand 8)
- FN1 (fibronectin 1)
- FURIN (furin, paired basic amino acid cleaving enzyme)
- HLA-A (major histocompatibility complex, class I, A)
- HLA-DRB1 (major histocompatibility complex, class II, DR beta 1)
- HSPD1 (heat shock protein family D (Hsp60) member 1)
- IFNB1 (interferon beta 1)
- IFNG (interferon gamma)
- IL10 (interleukin 10)
- IL18 (interleukin 18)
- IL4 (interleukin 4)
- ISYNA1 (inositol-3-phosphate synthase 1)
- ITGB1 (integrin subunit beta 1)
- MBL2 (mannose binding lectin 2)
- MMP1 (matrix metallopeptidase 1)
- MMP2 (matrix metallopeptidase 2)
- MMP3 (matrix metallopeptidase 3)
- MTA2 (metastasis associated 1 family member 2)
- MYD88 (MYD88 innate immune signal transduction adaptor)
- NECTIN1 (nectin cell adhesion molecule 1)
- NLRP3 (NLR family pyrin domain containing 3)
- NOD1 (nucleotide binding oligomerization domain containing 1)
- NOS2 (nitric oxide synthase 2)
- OTULIN (OTU deubiquitinase with linear linkage specificity)
- P2RX1 (purinergic receptor P2X 1)
- P2RX2 (purinergic receptor P2X 2)
- P2RX3 (purinergic receptor P2X 3)
- P2RX4 (purinergic receptor P2X 4)
- P2RX5 (purinergic receptor P2X 5)
- P2RX6 (purinergic receptor P2X 6)
- P2RX7 (purinergic receptor P2X 7)
- P2RY1 (purinergic receptor P2Y1)
- P2RY2 (purinergic receptor P2Y2)
- P4HB (prolyl 4-hydroxylase subunit beta)
- PRF1 (perforin 1)
- RAB11A (RAB11A, member RAS oncogene family)
- RBM45 (RNA binding motif protein 45)
- RIPK2 (receptor interacting serine/threonine kinase 2)
- SERPINB1 (serpin family B member 1)
- SHC1 (SHC adaptor protein 1)
- SLC18A1 (solute carrier family 18 member A1)
- TLR2 (toll like receptor 2)
- TLR4 (toll like receptor 4)
- TNF (tumor necrosis factor)
- TNFRSF10A (TNF receptor superfamily member 10a)
- TREX1 (three prime repair exonuclease 1)
- VDR (vitamin D receptor)
